Organism: Homo sapiens
Source: ChEA3, ARCHS4 co-expression library
Content: the 300 genes whose expression follows the factor's most closely across public RNA-seq samples

Co-expressed genes (300):
LMNB2, MAZ, FBXL19, ZNF598, RANGAP1, SCRIB, CENPB, ATAD3A, NELFB, KLF16, NACC1, BTBD2, U2AF2, ARHGDIA, SCAF1, CLUH, TMEM259, RNF187, NCLN, DVL1, INTS1, TRIM28, LRP3, STK11, SBF1,
FBRSL1, PRRC2A, PKD1P1, CAPN15, THOP1, IRAK1, MLLT1, DUS1L, IRF2BP1, ZC3H7B, STRN4, TAOK2, PKN1, SH3GL1, UPF1, MYBBP1A, RECQL4, ERF, LONP1, SMG5, PRKCSH, TELO2, MAP2K2, EEF2, ZNF512B,
PTPA, PGAM5, REXO1, DAZAP1, CIC, VARS1, SLC4A2, POLRMT, SYMPK, AP3D1, ARFGAP1, SNRNP70, CSNK1G2, BOP1, ZDHHC8, HNRNPL, SF3A2, MTA1, RNF40, INPPL1, EPN1, DDX54, PRPF19, PRR12, CARM1,
LRFN4, SLC25A10, ZNF768, UBE2M, POLD1, HCFC1, WIZ, RABL6, TNPO2, PCNX3, ZNF865, NEURL4, UBE2S, PKN3, GNB2, PPP6R1, E2F1, RAVER1, KDM5C, TNRC18, AKT1S1, CHERP, B4GALT2, HNRNPUL1, ATXN7L3,
ILF3, BAG6, PPP1R12C, DHX37, SENP3, ZNF787, PPP1R14B, REPIN1, PRRC2B, EIF4G1, ANAPC2, PES1, KMT2B, TTLL12, INCENP, TRAF7, LZTS2, UBTF, CPSF1, SART1, GIPC1, USP5, ATN1, ZNF282, ZNF358,
GCN1, PIK3R2, SAPCD2, PLEKHM2, H2AX, PHRF1, TBC1D10B, AKT1, MOGS, NOC2L, TSSK5P, CLCN7, TCF3, SDF4, WDR5, MEGF8, GSK3A, CDT1, SRRT, MTA2, CTDNEP1, PPP1R9B, ALYREF, SKI, LLGL1,
SZRD1, CCAR2, GIT1, RAB35, ACAP3, GANAB, MAP7D1, GATAD2A, SLC2A4RG, OGFR, NPLOC4, ABHD17A, NCOR2, DAPK3, CEP170B, ANKRD52, CHTF18, RAI1, DCAF15, YKT6, SLC27A4, RAB11FIP3, PSMD3, DNM2, MYBL2,
XRCC3, GTF3C1, SYDE1, SETD1A, UBA1, SGTA, DOT1L, CDK16, RPS6KA4, SNAPC4, ATAD3B, MICALL1, ZNF703, KHSRP, CAD, INF2, HDGF, ZNF777, TMEM201, PIP5K1C, GNA11, KIF1C, SAMD1, CACTIN, INO80E,
LMF2, NDOR1, FBRS, TONSL, TRMT61A, EIF3B, RPTOR, MGAT4B, POLE, SREBF2, PIEZO1, MRPL12, ESRRA, SMARCA4, PTMS, EIF5A, HIRA, FSCN1, TBC1D9B, NIBAN2, PLXNA1, ZMIZ2, HNRNPAB, PNPLA6, MIB2,
GPSM1, CSNK1E, PKMYT1, KIFC1, ABL1, RFNG, SH3GLB2, PELP1, PFKL, LRRC59, PTPN23, LRRC45, ENTR1, SSRP1, KLC2, MAP2K7, VARS2, FZR1, SLC38A10, INTS11, MXD4, DDX11, PTOV1, CSNK1D, FOXM1,
GIGYF1, LEMD2, RCC2, ATP13A1, H1-10, SUPT6H, BCAR1, DNAJC5, TLE5, KIAA2013, FUS, CBARP, MPRIP, RBM42, XAB2, BSG, PGAP6, SF1, RHOT2, CAPNS1, SCARF2, NUCB1, CHAF1A, ADGRL1, NT5DC2,
SOX12, HSF1, PLXNB2, SELENON, GTPBP6, AP1B1, CHPF2, CCDC85C, APH1A, UBALD1, FKBP10, SSBP4, SH3BP5L, BLTP2, ATXN2L, DGCR2, TPRN, NOP9, RBM15B, ACIN1, CDC42EP1, GNB1, BAX, CD151, CLASRP

Transcription factor: MBD3 (methyl-CpG binding domain protein 3)
